# lateral (parvicellular) part of MD

Organism: Mus musculus (genes given as human orthologs)
Source: Harmonizome dataset Allen Brain Atlas Adult Mouse Brain Tissue Gene Expression Profiles
Set type: tissue
Association: gene-tissue associations by differential expression of gene across tissues
Measurement: gene expression by in situ hybridization

High expression (656):
RBMS1, PCDHA5, RNF220, ATF4, GKN2, OC90, ZAP70, RCSD1, ASF1A, OR4C3, MRGBP, NTNG1, SEPTIN10, EML1, TEKTL1, CXCL6, DLC1, GSS, NANOS3, CNTN4, NOPCHAP1, CREG1, AFAP1, RAD50, MGST2,
MB21D2, OLR1, GSTO2, SHC3, HIP1R, SAYSD1, NXT1, ATP10A, PLGRKT, OR14J1, DDAH1, ZMAT4, MYO3B, KCNJ12, RAB3C, SCAI, ZNF579, LYPD8, IGF1R, TOGARAM2, GABRB2, STARD6, RASL11A, KCNC2, XKR9,
ERO1B, SLC35E2B, GRM1, ENDOU, NSMF, LRTM2, CACNA1C, MOSPD2, LSM6, SYT9, UNC80, PTPN4, DIXDC1, ABHD12B, LEF1, LYPD6, RAMP3, ZDHHC22, CLMN, SAMD5, TAF1, RBM45, SUB1, CCDC28A, RORA,
IRAG1, ZCCHC3, CEND1, DUS4L, HSPBAP1, PLEKHG1, CACNA1G, TLK2, EPHA8, GPR12, SLITRK6, ESYT2, NDC80, CCDC136, IFNB1, TLN2, OSBPL5, GDF11, VGLL2, GPR4, SPSB3, AVPR2, OXSR1, MGST3, SCARF1,
SLC23A2, TRPM6, OFD1, NAPSA, PDP1, NIN, MRPS28, PMVK, IL15RA, PCP4, AOC3, MYO5C, HRH3, PTPN3, TMEM258, ADARB1, TTC19, ARL3, NDUFA10, UROS, PRKCD, RYBP, ADAMTS15, MAP3K8, AGFG1,
CDKL1, ZBP1, FLNB, CHST11, CHRNA4, LHFPL6, PRKCH, C11orf65, NDOR1, VANGL1, ELF1, CWH43, XYLT2, PARD6A, AMOTL1, ITGBL1, GTF2IRD1, GABBR2, BMERB1, AMT, COL2A1, GABRA4, XRRA1, ANKRD34C, PSTPIP1,
ST6GALNAC1, PHLPP1, MBIP, SNX29, FABP1, HJV, PAX1, NKAPD1, B4GALT5, FRYL, RIT1, MICAL3, SNTB1, OGG1, BMAL1, KLK10, GRID2IP, IRS2, PEAK1, SLFN12L, RAB11A, PLCB4, SHISAL1, RNF145, FHDC1,
TECTA, SPTAN1, CCDC134, SLC17A6, DHX35, ST6GALNAC3, AVPI1, ARHGEF5, HENMT1, BLTP3B, SLC7A13, CTNND1, APBB2, UTP14C, NECAB1, INPP5A, RIMS3, OPRM1, GDPD5, KLF6, SERBP1, EPHA1, SECISBP2L, MYO1B, KRT1,
C1QTNF6, LRRTM1, ATP11A, TMEM150A, ABHD13, NEK1, ADGRA1, STOX1, CYP46A1, NEB, ZDHHC17, TMEM127, FAM185A, MYO5A, TMEM131, IRF8, RBFOX1, CTNNBIP1, MARCO, GASK1A, GPR153, PGK1, SDK2, PRC1, CTRC,
TTC5, IQCE, ANAPC7, SH3D19, TAFA4, LMNTD2, PLPP4, MCUB, KLHL11, ELMO1, PHKA2, GNB3, SUN2, WRAP73, SPTLC2, STX5, CNNM1, RABEPK, PROX1, PAXX, PTPN14, SMAD2, ORC2, GRK3, APOL6,
GPR151, TCF7L2, ADARB2, GBA2, MIF4GD, TAS2R13, TMPRSS15, PPP4R4, TBC1D2B, BOK, ASB10, PRKG2, ARSJ, TNFRSF18, SMAD1, HS6ST1, HOOK1, NEK6, CPNE7, CACNA1B, INPP4B, CTNNB1, ZNF18, PKMYT1, ADAMTS17,
CDAN1, ADGRF1, ZDHHC11, BOD1L1, COL12A1, CCDC18, LY6G6C, FAM110B, PROS1, MEOX2, SLITRK3, RHOBTB3, CHST10, NT5DC3, OXR1, PRKDC, CRYBG1, TXNDC8, NFATC1, MMP10, IAH1, RHOC, GPAT2, SLC29A1, SHISA9,
LTN1, TLCD4, GABRD, SHC1, CAPN13, THSD7B, ZC3H12A, BBS9, SCN2B, DDHD1, GJC1, GPR132, AMTN, OR6N1, RHBDD3, AKR1E2, SYT7, OSBPL3, KCNN4, TRMT61A, TSPAN14, RAB37, TMEM163, KPNA2, STYXL2,
MCCC2, ORC4, RCAN2, LIN37, LOXL2, ZC2HC1B, REV1, KDM3B, BPIFB4, NRIP3, FGF17, NR3C1, SLC25A37, SLC6A17, EGR4, POU5F2, PIGY, GALNT17, NMNAT2, COL25A1, SLC28A1, TLR9, EPS8L2, DEPDC5, FAM221B,
L1CAM, ZRANB1, BCCIP, GTSF1, ME1, TBC1D25, MTHFS, EXTL3, C8G, SYNJ2, SERPINB4, PALM2AKAP2, RGS16, CRELD1, C1QTNF7, GALK2, ZNF658, DNAJC25, NT5E, GPC1, ARID5B, IQUB, TINAG, ZNF423, DNAJC6,
AIMP1, UBE2E1, POLR2A, ZFHX3, CACNG5, TIAM1, RRM2, ZFAND6, ARSA, MRPL9, SNX31, DUSP4, CD3D, USP15, EHBP1, CLVS1, UBE2E3, PTPRN2, ASGR2, C2CD2, SCIN, LAMC3, IMP4, VWC2, SCAND1,
PRELID1, DLGAP4, TEX38, KCNJ9, TUBB3, TEKT5, AKAP13, ATP5F1D, IL1RAP, IYD, CDYL, RASSF3, PAQR8, MAP3K9, HES3, CENPK, NDFIP1, FABP3, ZNF804A, ARL14EP, STOX2, FOXM1, ADAMTS19, CERS4, COLEC11,
CHST6, HOATZ, RTTN, CAPN10, OSMR, SLC24A3, POLB, FAM20C, VHL, MEGF9, FRAS1, OR4E2, APIP, AKAP10, KCNA4, GRB14, PARP1, BRDT, SLC6A7, MEDAG, KRT75, GBX2, ATXN7L2, ZBTB38, SPEM2,
SPTSSB, PRP4K, HPGD, LOC100506944, TAGAP, MTA2, GNA13, RAB4A, MATCAP1, AGRN, VCF1, STRBP, NSMCE2, CALR3, CHST2, PPARD, NCOA3, EPO, STUM, LAMP2, IL5, OR4D5, PPP2R2D, HEXIM1, SLC7A8,
LRRC7, CNKSR3, SEMA4G, HSPH1, MACROD2, FHOD3, ATOSB, TNFRSF10A, PEPD, C11orf87, HESX1, ACAD11, MDFI, TENT4B, TSC2, CCDC169-SOHLH2, MAOB, OTX2, LOC100129520, SHANK3, SOCS6, NHERF1, ZSWIM2, DDX20, RREB1,
PANK1, LARS2, ALX4, CORT, PPP2R5D, RUFY2, RAB33A, MSL1, DYNC2I1, GBE1, WDR91, WNT4, YBEY, TMEM186, GRK5, TANC1, TIMP3, PCSK9, ATP11C, THY1, PHACTR4, MMRN1, PHLDA1, LYRM4, ARHGEF40,
NANOS2, SMIM20, NOD2, MLF2, WNK2, TNPO3, ATG4B, TBCK, CYRIA, PDCD1, MRPS7, TIPARP, ATF7IP2, SRXN1, CCDC81, CHML, GLIPR2, LONP1, RNF6, LHFPL3, WNT5B, SRRM4, SERPINB13, HIVEP1, KBTBD12,
UCHL1, COMMD2, C4orf50, SP2, CORO1B, GOT2, ENTREP1, MGAT5B, HDAC9, EML3, DRD3, MRPL49, TTLL7, C1orf174, SCUBE2, STXBP4, ZNF319, CNOT11, STK32B, C8orf76, CDKL5, LIN28B, OXCT1, SPON1, TROAP,
STRAP, RAP1GAP, CYYR1, GGT7, CFAP161, NDRG4, CHCHD3, TRPC3, TRPM5, SHOX2, ERP27, UQCC2, REEP4, PAK1IP1, ZCCHC7, METTL8, IFT57, FAM181B, ZMYND19, DCAF6, CYP17A1, PRKCQ, ALPI, FRMPD4, DDX21,
DRC4, BATF, CD93, RIMS2, PAPPA2, TMEM236, RASGEF1B, DCLK2, ZBTB4, MARCHF5, PHF7, BACE2, PTPN7, TUBGCP5, SGIP1, RIMS1, MICAL2, FGF7, ADRA2B, PPP2CB, MPZL3, FBXW11, TYK2, CEMIP2, TTC14,
RRAD, CBX4, REM1, C16orf96, MIEF2, LCN2, COL6A6, GALNT9, CYP2R1, VWA3B, OPN3, RHOU, DIS3L2, FAR2, CES5A, GLI2, TOX3, SNAPC3, BLOC1S1, MRGPRD, DNAJC4, TIMM23, HMMR, SLC29A2, RTL6,
PIK3C3, CASP2, RBM27, NSF, MARS2, HDX

Low expression (503):
GRXCR2, RPS19, RABL3, SARDH, COL6A1, IZUMO1R, SLC26A8, BUB1, BEST2, SLC32A1, SSBP2, DCAF17, B4GALT6, GMFB, KCNIP1, NRAP, MTHFD2, RBMX2, SGCD, ZG16, SLA, CCDC39, ZBTB39, SLC31A2, INHBC,
PRSS12, PP2D1, MUC6, BRD8, ATP13A3, NEGR1, KCNV2, NAT2, GPR85, TAF4B, SLC5A11, KCNC4, PENK, ASPHD2, MCRIP2, GAD1, MCEMP1, IPMK, PIPOX, LSM2, PAX9, SERPINI1, CPA1, TMEM52B, PDIA3,
SCG3, TGM6, DCBLD1, ELL3, LCA5L, PARM1, SRGAP3, PKIG, ZNF420, EPB41L1, SOCS5, KIFC1, LAMP5, FHL5, MAPRE1, STAC2, INTS7, TOR4A, PMCH, PHACTR1, GAD2, ARHGEF39, FBN1, CNOT4, NFXL1,
LRRC8E, VAMP4, LAMTOR1, WSCD2, PFKFB3, DSCAM, OTUD6B, CABP7, AP1G2, DGKD, TLE3, ACTC1, RELN, NGEF, ITFG1, ACKR1, KRT7, LMO2, TRAPPC2L, TAX1BP1, KCNH3, GNAZ, DNAJB12, SOAT2, ADA,
ART4, CNR1, ARL5B, RBCK1, NCR1, ADAM33, PPP1R7, GZMH, UGP2, COQ4, HPCA, GOLT1A, ERP29, PRMT2IP, ERBB2, RYR2, CDKN2C, ADGRL2, MZB1, RPS12, FOSL2, TMPRSS11D, GLDN, ACTR3, C5AR1,
GTF2H2, CMTM3, PAH, DHRS7, SLC30A4, ARL11, DTNBP1, TAS2R40, SLC19A2, NAA60, GORASP1, AGTR1, NLRP3, CYB561A3, MTERF2, VANGL2, MED9, IGSF3, MCM3AP, CDKN2B, NSMCE1, YWHAB, SFRP1, APOC2, CYP39A1,
PINX1, GOLGA7B, CLIP4, RGS10, PCSK1, BRICD5, MAN1A1, FAM90A1, RPS7, GMDS, GREM2, SLC22A13, MFSD2B, CBLC, CD200R1, BCAS2, ARHGEF12, MAML3, RBBP8, IDO1, CBX3, HSD17B2, MBNL3, GSTM4, TFAP2A,
RASSF8, TMPRSS6, CRHR1, TRMT9B, TRPC7, SGPP1, DCPH1, CPLX4, RCAN1, SMIM19, CLU, GLIS2, KCNK13, MAGEH1, DNER, SOX14, SDF2, ARHGAP22, TMEM218, CIP2A, FAIM, SLC10A6, MLC1, CHST15, NUFIP1,
ADRA1A, DLG2, STK40, DEPDC1B, MUC5B, SSH2, GJD2, ADH7, PDE11A, HTRA1, DPPA5, PAPOLA, TNPO1, FAM76B, SKI, SEMA3A, ZDHHC13, KRTAP13-2, CFI, PPM1D, GNG11, TRIM2, LPAR5, CYP20A1, LXN,
TMEM100, ASPH, ATL2, ILF2, LRRTM3, LIME1, RAX, RNASE4, ATP8A1, NRXN1, USP51, GALNT15, TM4SF4, TPP1, ORMDL3, SLC16A4, PHYHIPL, CCL2, NUTF2, CYSRT1, GSE1, SLC33A1, ACAP1, CYGB, ANO9,
NCCRP1, DPH6, EMP2, SLC68A1, SLC9A6, FNDC3A, USP25, SORL1, VGLL4, HPCAL1, GMPPB, ACTG1, PSENEN, MPPED2, DHTKD1, PKP3, PFN2, GPR87, CACNA1H, AASDHPPT, ITIH1, RECQL4, CAMK2G, SLC35B2, GRPR,
ELMOD1, EFHD1, ATP2B4, LAIR1, HNMT, VPS26B, MSRB2, ITPKC, FBXO43, PRELID3A, SLC16A14, PRMT9, ENTPD6, ARHGAP33, NPFFR2, ALCAM, LRRC66, CALN1, ARNT2, TMA16, TTC3, LEPROT, OMG, C1GALT1, SIPA1L1,
ERBB4, SHBG, EVA1A, ZNF354A, CNGA2, ABLIM2, XK, SERPINA3, TRAF3IP3, MEIS2, FUNDC1, AFDN, AFF4, LPP, SLC52A2, NFE2L2, P3H1, IL16, ADRA2A, CDX2, MEX3A, RBM4B, TRIQK, ADAT2, FXYD6,
CRTAC1, FCER1A, CETN1, AGPAT4, DKKL1, FSCN2, GASK1B, SH3BP5, DOK5, COL7A1, ZFYVE26, PIF1, TRDN, DET1, CNTD1, GUCA1B, GFM2, RETN, OLFML2B, PID1, BARX1, PTHLH, MATCAP2, ROBO2, ITGB6,
IDS, HLA-A, CRYBB1, RAPGEF4, EIF4ENIF1, SLC16A6, L3MBTL4, MRPS18C, ISY1-RAB43, SF3B4, POC5, MRGPRX3, BATF3, PIN4, ZNF583, TMEM213, DDRGK1, PRKACB, C12orf43, TMT1B, ATP6V0A4, FRRS1, CNRIP1, NFIB, HSPA14,
LCMT1, SPNS2, CKAP2L, CCN5, SLC26A6, IAPP, RPS20, ESM1, TRERF1, ATP6V1B2, IHH, LHX4, RAB2A, CCKBR, ETV3, ELOVL3, RBL1, CTF1, NDN, DPF2, CYBC1, NELFE, FRZB, NPTX1, GET4,
YBX2, PAN3, TMEFF1, PDK4, THBD, WASHC1, PDGFB, OXA1L, MELK, SLC5A3, SEMA5B, TSTD1, DLX2, SIRPB1, ARL5A, PFKFB4, TIGD3, CRIPTO, GARIN1B, ARL6IP1, UBASH3B, DEPDC1, STX1B, GPR171, TMEM234,
ILKAP, MTBP, FGF4, RNF139, CCNB1, CCRL2, COL6A2, MRPS6, OR51D1, SLC35F5, DHCR7, SPEF2, APLNR, LIFR, VIL1, CCL22, C17orf67, TULP4, MRPS2, ETAA1, STIL, CHMP2A, ST6GALNAC4, GMPPA, SKIDA1,
TRIM42, TOPORS, NETO1, ALKBH5, RNF167, CASP8, CACNA1E, CUL7, IGFBP6, SHROOM2, GINS4, SI, FOXP3, LOC100129361, PIK3R1, RPL5, FOXG1, PARD3, SLC27A2, PANX3, TRIR, ASB2, TMEM125, PDZRN3, TAC1,
ADAT1, SLC6A1, RADIL, SYT12, TASL, CYP4F8, PHLDB1, RND3, SYNCRIP, HINT3, ABI2, LRRN4, CDH23, PLA2G10, GABARAP, TOMM70, SAMD4A, RGS1, NKAIN3, NTRK3, MROH6, OPHN1, POLR2B, ZNF24, ATP12A,
PIM2, NUMA1, LNPEP
